increased pheochromocytoma incidence
Mus musculus, Mouse Genome Informatics, Mammalian Phenotype annotations of single-gene genotypes

greater than the expected number of a benign neoplasm derived from adrenal medullary cells, occurring in a specific population in a given time period; usually associated with hypertension

Identifier: MP:0002050
Synonyms: increased phaeochromocytoma incidence
Parent terms: is a increased adrenal gland tumor incidence

Genes whose perturbation gives this phenotype (11):
- Braf (B-Raf proto-oncogene, serine/threonine kinase): Braf<tm1Bbd>/Braf<+> PMID:21383153
- Cdkn2c (cyclin dependent kinase inhibitor 2C): Cdkn2c<tm1Bbd>/Cdkn2c<tm1Bbd> PMID:10880462
- Dkc1 (dyskeratosis congenita 1, dyskerin): Dkc1<tm1Ppp>/Y PMID:12522253
- Hmgn1 (high mobility group nucleosomal binding domain 1): Hmgn1<tm1Mbus>/Hmgn1<tm1Mbus> PMID:16061652
- Men1 (multiple endocrine neoplasia 1): Men1<tm1Ctre>/Men1<+> PMID:11158604; Men1<tm1.1Ctre>/Men1<+> PMID:17893233
- Nf1 (neurofibromin 1): Nf1<tm1Tyj>/Nf1<+> PMID:7920653
- Pten (phosphatase and tensin homolog): Pten<tm1.1Mro>/Pten<+> PMID:26123588
- Rb1 (RB transcriptional corepressor 1): Rb1<tm1Brd>/Rb1<+> PMID:12234974; Rb1<tm1Tyj>/Rb1<+> PMID:17893233
- Ret (ret proto-oncogene): Ret<tm2.1Cos>/Ret<tm2.1Cos> PMID:10675330; Ret<tm2.1Cos>/Ret<tm2.1Cos> PMID:19321127
- Rgsc1324: Rgsc1324/Rgsc1324<+>
- Rgsc1328: Rgsc1328/Rgsc1328<+>
